Organism: Danio rerio
Source: Alliance of Genome Resources disease annotations
Evidence codes: IEA electronic annotation

Associated genes (1):
- tp53 (tumor protein p53): implicated via orthology, IEA based on TP53 (Hsa)

Disease: choroid plexus papilloma
A usually benign neoplasm that arises from the cuboidal epithelium of the choroid plexus and takes the form of an enlarged CHOROID PLEXUS, which may be associated with oversecretion of CSF. The tumor usually presents in the first decade of life with signs of increased intracranial pressure including HEADACHES; ATAXIA; DIPLOPIA; and alterations of mental status. In children it is most common in the lateral ventricles and in adults it tends to arise in the fourth ventricle. Malignant transformation to choroid plexus carcinomas may rarely occur. (Adams et al., Principles of Neurology, 6th ed, p667; DeVita et al., Cancer: Principles and Practice of Oncology, 5th ed, p2072)
Identifier: DOID:2626
Synonyms: childhood choroid plexus papilloma; choroid plexus papilloma, no ICD-O subtype; choroid plexus papillomas; CPP; papilloma of choroid plexus; papilloma of the choroid plexus
Parent terms: is a central nervous system benign neoplasm; is a papilloma; is a cerebrovascular benign neoplasm; is a Choroid Plexus Neoplasms
